# chr1 185313319 185313692

Organism: Mus musculus
Source: miEAA, miRBase Cluster precursor

microRNAs (2):
mmu-mir-194-1, mmu-mir-215
